epidermolysis bullosa simplex 1D, generalized, intermediate or severe, autosomal recessive
Homo sapiens, GenCC gene-disease validity submissions

Identifier: MONDO:0010976

Genes (2):
- KRT14 (keratin 14): definitive (autosomal recessive, Ambry Genetics); strong (autosomal recessive, Genomics England PanelApp); strong (autosomal recessive, Labcorp Genetics (formerly Invitae)) PMID:192030 PMID:219392; supportive (autosomal recessive, Orphanet) PMID:7526933
- KRT5 (keratin 5): supportive (autosomal recessive, Orphanet) PMID:31302245 PMID:31312705
